microRNA set: AADN04015473.1
Species: Gallus gallus
Database: miEAA, miRBase Chromosomes precursor

microRNAs (2):
- gga-mir-7445-1
- gga-mir-7445-2
